# amino acid metabolic disorder

Organism: Drosophila melanogaster
Source: Alliance of Genome Resources disease annotations
Evidence codes: IEA electronic annotation

An inherited metabolic disorder that is characterized by impaired synthesis and degradation of amino acids.

Associated genes (46):
- acs (arcus): implicated via orthology, IEA based on SLC36A2 (Hsa)
- Argl (Argininosuccinate lyase): implicated via orthology, IEA based on ASL (Hsa)
- Bcat (Branched chain amino acid transaminase): implicated, CEA (TI{CRIMIC.TG4.0}Bcat<CR00316-TG4.0>) PMID:38416643
- CG11241 (uncharacterized protein): implicated via orthology, IEA based on AGXT2 (Hsa)
- CG13384 (uncharacterized protein): implicated via orthology, IEA based on SLC36A2 (Hsa)
- CG15093 (uncharacterized protein): implicated, CEA (TI{KozakGAL4}Hibadh<CR70186-KO-kG4>) PMID:38416643
- CG1628 (uncharacterized protein): implicated via orthology, IEA based on SLC25A15 (Hsa)
- CG1640 (uncharacterized protein): implicated, CEA (TI{CRIMIC.GT14}Alat<CR00025>) PMID:38416643
- CG16700 (uncharacterized protein): implicated via orthology, IEA based on SLC36A2 (Hsa)
- CG17109 (uncharacterized protein): implicated via orthology, IEA based on ACY1 (Hsa)
- CG17110 (uncharacterized protein): implicated via orthology, IEA based on ACY1 (Hsa)
- CG17896 (uncharacterized protein): implicated via orthology, IEA based on ALDH6A1 (Hsa)
- CG31751 (uncharacterized protein): implicated, CEA (TI{CRIMIC.TG4.2}Hykk<CR00854-TG4.2>) PMID:38416643
- CG32079 (uncharacterized protein): implicated via orthology, IEA based on SLC36A2 (Hsa)
- CG32081 (uncharacterized protein): implicated via orthology, IEA based on SLC36A2 (Hsa)
- CG3902 (uncharacterized protein): implicated via orthology, IEA based on ACADSB (Hsa)
- CG43693 (uncharacterized protein): implicated via orthology, IEA based on SLC36A2 (Hsa)
- CG4752 (uncharacterized protein): implicated via orthology, IEA based on OPLAH (Hsa)
- CG4991 (uncharacterized protein): implicated via orthology, IEA based on SLC36A2 (Hsa)
- CG6287 (uncharacterized protein): implicated via orthology, IEA based on PHGDH (Hsa)
- CG6465 (uncharacterized protein): implicated via orthology, IEA based on ACY1 (Hsa)
- CG6638 (uncharacterized protein): implicated via orthology, IEA based on IVD (Hsa)
- CG6726 (uncharacterized protein): implicated via orthology, IEA based on ACY1 (Hsa)
- CG6733 (uncharacterized protein): implicated via orthology, IEA based on ACY1 (Hsa)
- CG6738 (uncharacterized protein): implicated via orthology, IEA based on ACY1 (Hsa)
- CG7888 (uncharacterized protein): implicated via orthology, IEA based on SLC36A2 (Hsa)
- CG8785 (uncharacterized protein): implicated via orthology, IEA based on SLC36A2 (Hsa)
- cn (cinnabar): implicated, CEA (TI{CRIMIC.TG4.0}cn<CR00701-TG4.0>) PMID:38416643
- Cth (Cystathionine gamma-lyase): implicated via orthology, IEA based on CTH (Hsa)
- Dld: implicated, CEA (TI{CRIMIC.TG4.0}Dld<CR00450-TG4.0>) PMID:38416643
- Echs1 (Enoyl-CoA hydratase, short chain 1): implicated, CEA (TI{CRIMIC.TG4.1}Echs1<CR00484-TG4.1>) PMID:38416643
- GLS (Glutaminase): implicated via orthology, IEA based on GLS (Hsa)
- Gs2 (Glutamine synthetase 2): implicated, CEA (Mi{Trojan-GAL4.1}Gs2<MI14499-TG4.1>) PMID:38416643
- GstZ1 (Glutathione S transferase Z1): implicated via orthology, IEA based on GSTZ1 (Hsa)
- GstZ2 (Glutathione S transferase Z2): implicated via orthology, IEA based on GSTZ1 (Hsa)
- Hibch (3-hydroxyisobutyryl-CoA hydrolase): implicated, CEA (TI{CRIMIC.TG4.0}Hibch<CR70149-TG4.0>) PMID:38416643
- Hmgcl (3-Hydroxymethyl-3-methylglutaryl-CoA lyase): implicated, CEA (Hmgcl<Q25>) PMID:38416643 | implicated via orthology, IEA based on HMGCL (Hsa)
- Oat (Ornithine aminotransferase precursor): implicated via orthology, IEA based on oatr-1 (Cel)
- P5CS (Delta[1]-pyrroline-5-carboxylate synthase): implicated, CEA (Mi{Trojan-GAL4.0}P5cs<MI13272-TG4.0>) PMID:38416643
- path (pathetic): implicated via orthology, IEA based on SLC36A2 (Hsa)
- polyph (polyphemus): implicated via orthology, IEA based on SLC36A2 (Hsa)
- ppl (pumpless): marker via orthology, IEA based on GCSH (Hsa)
- Sam-S (S-adenosylmethionine Synthetase): implicated, CEA (Mi{Trojan-GAL4.1}Sams<MI08698-TG4.1>) PMID:38416643
- Shmt (Serine hydroxymethyl transferase): implicated, CEA (TI{CRIMIC.GT36}Shmt<CR00108>) PMID:38416643
- slgA (sluggish A): implicated via orthology, IEA based on PRODH (Hsa)
- ThrRS (Threonyl-tRNA synthetase): implicated via orthology, IEA based on THS1 (Sce)

Further genes annotated to more specific terms (195):
BckdhA, Mitf, Ace, Rab27, Hn, Acat1, GC1, Bhmt, D2hgdh, HPS4, Adk2, Ddc, sea, L2HGDH, CG4829, Blos1, Fum3, Zw, Gss2, CG4630, Atpalpha, Mal-A4, CG31693, Fum4, Mal-A8,
GlcAT-P, Nepl15, CG17636, Mal-A1, Acsf3, Fum1, Snapin, Lipt2, car, CG43999, Hcf, LKRSDH, Mal-A5, shop, mv, Rab32, Dbct, didum, CG13601, Dip-C, Dph2, vanin-like, CG14882, r, cnc,
Etfb, Tat, CG7394, mnb, Ccz1, Dhpr, Mal-B1, jdp, SLC22A, Prx2, Sur, Muted, Fum2, Adk3, CG1544, CG1607, CG6661, Gs1, CG11899, shps, Mal-A2, CG8778, BckdhB, Hpd, v,
p, CG6126, ttm50, CG8850, wor, Gclc, CG33791, Nep3, aay, Nmdar2, Mal-A3, CG10877, CG12118, Gnmt, Adsl, CG43066, Orct2, sna, CG13793, hoe2, esg, pr, CG32751, Ssadh, Prx1,
Mal-A6, HtrA2, hoe1, CG43998, CG32750, CG11262, Dph1, CG10804, CG7140, CatB, CG7322, Mccc1, Taz, Faa, ttm3, Nepl19, CG8026, Pvr, Etf-QO, CG1698, HPS1, CG14562, CG6739, CG3999, Slc45-1,
CG7458, Cat, Ass, Idh, CG31076, Cbs, CG31495, gb, CG1090, RabGGTa, Dph5, Nepl12, Btnd, Gss1, Adk1, CG1492, Mccc2, CG10681, P5CDh2, Orct, Mal-A7, Eaat1, Pcd, Sardh, Gabat,
sbm, Sod2, ttm2, g, Pu, ScsbetaA, CG6415, Duox, CAH1, Blos3, wal, Mal-B2, Blos4, aralar1, Fkbp12, CG9547, hgo, Hmgs, CG13801, arg, rb, Nepl7, CG10383, CG5455, GluRIA,
Nepl21, CG13795, Dysb, Egm, Hcs, GluRIB, Culd, CG10947, comt, amd, P5CDh1, Pldn, Ogdh, CG10621, CG7560, Ca-alpha1D, GC2, Blos2, Ahcy, bchs

Identifier: DOID:9252
Synonyms: amino acid metabolism, inborn error; amino acid metabolism, inborn errors; Amino Acid Metabolism, Inherited Disorders; Congenital Amino Acidopathy; inborn amino acid metabolism disorders; inborn amino acidopathies
Parent terms: is a inherited metabolic disorder
Child terms with annotated genes: hypermethioninemia (6); 2-hydroxyglutaric aciduria (4); serine deficiency (3); methylmalonic aciduria and homocystinuria type cblG (2); adenylosuccinase lyase deficiency (1); cerebral creatine deficiency syndrome (1); organic acidemia (29); GABA aminotransferase deficiency (1); succinic semialdehyde dehydrogenase deficiency (1); gamma-amino butyric acid metabolism disorder (2); multiple acyl-CoA dehydrogenase deficiency (4); lysinuric protein intolerance (1); dicarboxylic aminoaciduria (1); Brunner syndrome (1); 3-hydroxyisobutryl-CoA hydrolase deficiency (1); CASGID syndrome (1); diphthamide deficiency syndrome (3); mitochondrial short-chain enoyl-CoA hydratase 1 deficiency (1); 3-hydroxy-3-methylglutaryl-CoA lyase deficiency (1); neurodevelopmental disorder with spastic paraplegia and microcephaly (1); neurodevelopmental disorder with cardiomyopathy, spasticity, and brain abnormalities (1); congenital glutamine deficiency (2); developmental and epileptic encephalopathy 116 (2); immunodeficiency, developmental delay, and hypohomocysteinemia (1); mitochondrial DNA depletion syndrome 5 (1); hyperprolinemia (4); glutathione synthetase deficiency (2); tetrahydrobiopterin (BH4)-deficient hyperphenylalaninemia (4); HMG-CoA synthase 2 deficiency (1); oxoglutarate dehydrogenase deficiency (2); aromatic L-amino acid decarboxylase deficiency (2); cystathioninuria (1); gamma-glutamyl transpeptidase deficiency (3); pentosuria (1); fumarase deficiency (4); isolated sulfite oxidase deficiency (1); 2-aminoadipic 2-oxoadipic aciduria (1); prolidase deficiency (1); congenital nonspherocytic hemolytic anemia 7 (1); familial hypertryptophanemia (1); nuclear type mitochondrial complex I deficiency 20 (1); leucine-sensitive hypoglycemia of infancy (1); sarcosinemia (1); Hartnup disease (2); systemic primary carnitine deficiency disease (6); propionic acidemia (1); beta-ketothiolase deficiency (1); isovaleric acidemia (1); multiple carboxylase deficiency (5); Albinism (40); Valinemia (1); Glutaric Aciduria (2); homocystinuria (10); cystinuria (12); urea cycle disorder (11); glycine encephalopathy (7); maple syrup urine disease (4); alkaptonuria (1); hyperlysinemia (1); tyrosinemia (3)
